amyloid-beta clearance by transcytosis
Homo sapiens, Gene Ontology annotations

The process in which amyloid-beta is removed from extracellular brain regions by cell surface receptor-mediated endocytosis, followed by transcytosis across the blood-brain barrier.

Identifier: GO:0150093
Parent terms: is a transcytosis; is a amyloid-beta clearance
Aspect: biological process
Evidence codes: IBA biological aspect of ancestor; IEA electronic annotation; IGI genetic interaction; IMP mutant phenotype; ISS sequence or structural similarity

Genes annotated directly (7):
- CLTC (clathrin heavy chain): involved in, IMP (has input APP; occurs in cerebral cortex endothelial cell; has target start location basolateral plasma membrane; has target end location apical plasma membrane) PMID:26005850
- LRP1 (LDL receptor related protein 1): involved in, IGI with PICALM (has input APP; occurs in cerebral cortex endothelial cell; has target start location basolateral plasma membrane; has target end location apical plasma membrane) PMID:26005850; ISS; IBA
- LRPAP1 (LDL receptor related protein associated protein 1): involved in, IMP (has input APP; occurs in cerebral cortex endothelial cell; has target start location basolateral plasma membrane; has target end location apical plasma membrane) PMID:26005850
- PICALM (phosphatidylinositol binding clathrin assembly protein): involved in, IGI with LRP1 (has input APP; occurs in cerebral cortex endothelial cell; has target start location basolateral plasma membrane; has target end location apical plasma membrane) PMID:26005850; ISS (occurs in endothelial blood brain barrier; occurs in endothelium of capillary; has input APP; occurs in endothelial blood brain barrier; occurs in endothelium of capillary) PMID:26005850; ISS (occurs in hippocampal formation; occurs in brain endothelium; occurs in endothelial blood brain barrier) PMID:26005850
- RAB11A (RAB11A, member RAS oncogene family): involved in, IGI with LRP1, RAB11B (has input APP; occurs in cerebral cortex endothelial cell; has target start location basolateral plasma membrane; has target end location apical plasma membrane) PMID:26005850; IEA
- RAB11B (RAB11B, member RAS oncogene family): involved in, IGI with RAB11A, LRP1 (has input APP; occurs in cerebral cortex endothelial cell; has target start location basolateral plasma membrane; has target end location apical plasma membrane) PMID:26005850; IEA
- RAB5A (RAB5A, member RAS oncogene family): involved in, IGI with LRP1 (has input APP; occurs in cerebral cortex endothelial cell; has target start location basolateral plasma membrane; has target end location apical plasma membrane) PMID:26005850
